Cell type: Natural killer cell, Airway
Species: Homo sapiens
Database: CellMarker 2.0
Cell Ontology: CL:0000623
Papers: Longitudinal profiling of respiratory and systemic immune responses reveals myeloid cell-driven lung inflammation in severe COVID-19. Immunity 2021 (PMID 33765436)
Tissue: Airway
Condition: normal

Marker genes (1):
- NCAM1 (neural cell adhesion molecule 1): experiment (PMID 33765436)
